A1BG-AS1
Homo sapiens, miEAA, NPInter mature

microRNAs (5):
hsa-miR-149-3p, hsa-miR-3064-3p, hsa-miR-326, hsa-miR-330-3p, hsa-miR-6504-3p
